Organism: Homo sapiens
Source: DSigDB
Evidence: text mining of abstracts

Genes named with it (4):
- ARSA (arylsulfatase A): PMID 20564931, 21913547, 22091306, 22428486, 21712868, 21313892
- HK1 (hexokinase 1): PMID 20335463, 20335463, 21362619, 23169818, 20519544, 20519544
- RYR1 (ryanodine receptor 1): PMID 23254148, 20603811, 20566647, 22131268, 22131268, 23031527
- SLC25A20 (solute carrier family 25 member 20): PMID 21452258, 21485675, 21617274, 23948226, 24433488, 21442407

Compound: halothane
